MAPKAP1 (Homo sapiens): relations recorded in MSigDB transcription factor motif sets

MAPKAP1 has its expression controlled by EBF2; ELK1; NRF1; SP1; TFCP2.